chromosome segregation variant karyomeres early emb
Caenorhabditis elegans, WormBase phenotype annotations

Karyomeres in AB or P1 often accompanied by weak/thin wobbly spindle.

Identifier: WBPhenotype:0001077
Parent terms: is a chromosome segregation variant; is a early embryonic lethal

Genes whose perturbation gives this phenotype (35):
- eif-2gamma (protein-synthesizing GTPase): (RNAi) WBPaper00025054
- csg-2: (allele) WBPaper00003469
- cyb-2.1 (G2/mitotic-specific cyclin-B): (RNAi) WBPaper00025054
- knl-1 (Outer kinetochore KNL1 complex subunit knl-1): (RNAi) WBPaper00025054
- Y43F4B.12 (ncRNA): (RNAi) WBPaper00025054
- klp-19 (Kinesin-like protein klp-19): (RNAi) WBPaper00025054
- spdl-1 (Spindly-like protein spdl-1): (RNAi) WBPaper00025054
- cya-2 (Cyclin-like domain-containing protein): (RNAi) WBPaper00025054
- cap-1 (F-actin-capping protein subunit alpha): (RNAi) WBPaper00025054
- csg-1: (allele) WBPaper00003469
- rpl-22 (Large ribosomal subunit protein eL22): (RNAi) WBPaper00025054
- cmd-1 (Calmodulin;EF-hand domain-containing protein): (RNAi) WBPaper00025054
- cyb-1 (G2/mitotic-specific cyclin-B1): (RNAi) WBPaper00025054
- cls-2 (Protein CLASP-2;TOG domain-containing protein): (RNAi) WBPaper00025054
- mrpl-37 (Large ribosomal subunit protein mL37): (RNAi) WBPaper00025054
- tag-307 (ApaG domain-containing protein): (RNAi) WBPaper00025054
- hda-1 (Histone deacetylase 1): (RNAi) WBPaper00025054
- prp-4 (Pre-mRNA processing factor 4 (PRP4)-like domain-containing protein): (RNAi) WBPaper00025054
- T07F10.5 (BRCT domain-containing protein): (RNAi) WBPaper00025054
- T10B5.3 (Small-subunit processome Utp12 domain-containing protein;Utp12 domain-containing protein): (RNAi) WBPaper00025054
- rpl-35 (Large ribosomal subunit protein uL29): (RNAi) WBPaper00025054
- knl-3 (Kinetochore NuLl): (RNAi) WBPaper00025054
- knl-2 (Kinetochore null protein 2): (RNAi) WBPaper00025054
- mcm-6 (DNA replication licensing factor mcm-6): (RNAi) WBPaper00025054
- mrpl-35 (Large ribosomal subunit protein bL35m): (RNAi) WBPaper00025054
- ZK1248.5 (DUF1248 domain-containing protein): (RNAi) WBPaper00025054
- srpa-68 (Signal recognition particle subunit SRP68): (RNAi) WBPaper00025054
- Y43F4B.11 (ncRNA): (RNAi) WBPaper00025054
- spt-16 (FACT complex subunit spt-16): (RNAi) WBPaper00025054
- T24A6.1 (GNAT family N-acetyltransferase): (RNAi) WBPaper00025054
- srxa-10 (Serpentine receptor class XA 10): (RNAi) WBPaper00025054
- cpar-1 (Histone H3-like centromeric protein cpar-1): (RNAi) WBPaper00025054
- aspm-1 (Calponin-homology (CH) domain-containing protein): (RNAi) WBPaper00025054
- npp-12 (BIG2 domain-containing protein): (RNAi) WBPaper00025054
- cyb-2.2 (Cyclin N-terminal domain-containing protein): (RNAi) WBPaper00025054
